Transcription factor: ZBTB6 (zinc finger and BTB domain containing 6)
Species: Homo sapiens
Database: ChEA3 tissue library, ovary
Content: genes co-expressed with the factor in samples of this tissue

Co-expressed genes (300):
SMARCAD1, ZBTB26, TMED7, ZMYM1, NECTIN3, MSH3, API5, OBI1, SCYL2, PHF6, AQR, ZBTB33, BBS10, LIN9, RYK, TOMM70, EIF3E, COPB1, INTS8, FCHO2, MANEA, PDCD6IP, RMP64, GABPA, MSANTD4,
U2SURP, FASTKD2, MICU2, SCAMP1, FASTKD1, UBE2Q2, ZMYM2, MAP4K3, PLEKHF2, DCK, FKTN, CEBPZ, SNX16, RP11-27I1.4, OPA1, CGGBP1, RAB14, PARPBP, ASNSD1, TMEM128, LYSMD3, CIBAR1, TWF1, MTERF3, CUL3,
TBK1, UBE3A, LYPLA1, SMC2, PIK3C2A, YTHDF3, FOXN2, OSBPL8, ERBIN, CARNMT1, EXOC5, CUL5, VAMP7, TRAPPC13, PDS5A, CSE1L, THUMPD3, DPY19L4, SLMAP, ARL5A, MIS18BP1, UBE2E1, PSMD5, SNX4, FBXL3,
HLTF, OTUD6B, RWDD4, ZNF92, KIF18A, YES1, LRRC40, POLR2M, MSH2, RAB10, DDX50, PIK3R4, WDR75, TIGD4, TM9SF3, SLC25A24, IPO11, MINDY3, DCLRE1A, SF3B1, TDRD7, PTBP3, NEDD1, TMTC3, YIPF5,
SOCS4, SKIC3, NPAT, MMADHC, LARS1, ELMOD2, ALCAM, NDC1, PRIM2, SLC35A5, NBN, MTMR6, ATAD1, STT3B, ARMC1, TRAPPC8, TENT2, PPA1, MRPL3, KIF2A, WAPL, SP3, ZNF322, STAG1, ZNF644,
EDEM3, C5orf24, ASF1A, SASS6, MTDH, ABHD13, SLC25A46, XPO1, RPAP3, THAP12, DPP8, HSPA4, PPP6C, CEP97, ERI2, AP3M1, RARS1, HCFC2, RPL9P8, CAPN7, PPP3CB, HSD17B12, SPTY2D1, FANCB, AP3B1,
BNIP2, IARS1, EIF3M, YWHAZ, DIS3, PPP4R3A, MIER3, DHX40, ZNF148, PCNP, PDCD10, RP11-111K18.1, CFAP97, SLC30A6, HNRNPLL, DNAJC21, ZNF572, TOP2B, FHIP2A, DDX20, ADSS2, IPO7, STRBP, WASHC5, UBA6,
XPO4, KTN1, SETX, TRUB1, HMMR, DNAJC13, SLC30A9, NUDT12, CUL2, ZNF107, POLR2B, RANBP6, ZDHHC20, CTDSPL2, TMEM38B, KIF11, BTF3L4P2, RBIS, SMC5, NUDCD1, ACTR3, HPF1, ISCA1, GTF3C3, ANKRD46,
CPSF3, ALG6, ASPM, ZNF260, SMC4, CENPQ, LRPPRC, RNF138, RB1, LARP4, MTPN, RPL22, CLTC, NOL8, DHX15, MFF, FZD6, AGTPBP1, USP1, ADAM10, NUP54, ZNF146, TGS1, ATP2C1, DNA2,
ZBTB1, WDR36, IBTK, SLC25A12, NUP58, FANCL, RBL1, TTC21B, ACADM, EEF1AKMT2, ATP6V1A, ITCH, ANKRA2, CRNKL1, ATP6V1H, PKN2, CEP295, NMD3, PI4K2B, SPAST, QSER1, CEP70, RBM27, SACM1L, SLAIN1,
FBXO30, CEP20, ST13, CHUK, SIKE1, TFAM, XRCC5, NRIP1, PAIP1, GGH, LZIC, RIOX2, SLC71A1, YAE1, DNAJC25-GNG10, RLF, MASTL, TTK, ATG3, RNF139, OXR1, DIMT1, GPR180, ZZZ3, CAPRIN1,
COP1, GNG10, TRAPPC11, ZNF845, NIPSNAP3A, EXOC1, UBXN2B, EEF1B2, WDR89, ESCO2, RP11-98J23.2, SETD9, NIPSNAP2, STXBP3, HBS1L, NOC3L, GPSM2, FAM149B1, RINT1, MIOS, RAB23, RSL24D1, CBX3, UCHL5, ARFIP1
